peptidyl-S-diacylglycerol-L-cysteine biosynthetic process from peptidyl-cysteine (GO:0018231)
Drosophila melanogaster, FlyEnrichr library GO Biological Process 2018

Set type: genes annotated to a Gene Ontology biological process

Genes (20):
CG4956 Patsas CG17196 CG8314 CG17195 CG10344 CG4483 CG5447 CG4676 CG13029 GABPI CG5196 CG17075 CG17197 CG18810 Dnz1 CG1407 CG17198 CG17287 app
